NSC-123414
Homo sapiens, DGIdb

Targets (4):
- CYP2C19 (cytochrome P450 family 2 subfamily C member 19): DTC
- KMT2A (lysine methyltransferase 2A): DTC
- CYP3A4 (cytochrome P450 family 3 subfamily A member 4): DTC
- MEN1 (menin 1): DTC
